Acetivibrio thermocellus ATCC 27405: curated Gene Ontology annotations
Source: UniProt-GOA
Evidence codes: EXP inferred from experiment; IDA direct assay; IMP mutant phenotype; IPI physical interaction; ISS sequence or structural similarity

cellulose catabolic process (biological process, GO:0030245)
- Cthe_2159 (Carbohydrate-binding domain-containing protein Cthe_2159): NOT involved in, IDA PMID:25286843
- celE (Cellulase/esterase CelE): involved in, IDA PMID:3066698

glucomannan catabolic process (biological process, GO:2000884)
- celE: involved in, IDA PMID:19338387

pectin catabolic process (biological process, GO:0045490)
- Cthe_2159: NOT involved in, IDA PMID:25286843

polysaccharide catabolic process (biological process, GO:0000272)
- Lam81A (Glucan endo-1,3-beta-D-glucosidase): involved in, IDA PMID:29870811

xylan catabolic process (biological process, GO:0045493)
- celE: involved in, IDA PMID:19338387

cellulosome (cellular component, GO:0043263)
- celG (Endoglucanase G): located in, IDA PMID:8501039

extracellular region (cellular component, GO:0005576)
- Lam81A: located in, ISS

ATP hydrolysis activity (molecular function, GO:0016887)
- Cthe_2577 (Inorganic triphosphatase): enables, IDA PMID:17303560

S-adenosylhomocysteine deaminase activity (molecular function, GO:0050270)
- mtaD (5-methylthioadenosine/S-adenosylhomocysteine deaminase): enables, IDA PMID:23968233

acetylxylan esterase activity (molecular function, GO:0046555)
- celE: enables, IDA PMID:19338387

calcium ion binding (molecular function, GO:0005509)
- Cthe_2159: enables, IDA PMID:25286843
- Lam81A: enables, IDA PMID:29870811

cellulase activity (molecular function, GO:0008810)
- Cthe_2159: NOT enables, IDA PMID:25286843
- celH (Endoglucanase H): enables, IMP PMID:2197182
- celE: enables, IDA PMID:3066698; enables, EXP PMID:1991028
- Cthe_0043 (Endoglucanase): enables, IDA PMID:12624213
- celG: enables, IDA PMID:8501039

cellulose binding (molecular function, GO:0030248)
- Cthe_2159: enables, IDA PMID:25286843
- celE: enables, IDA PMID:19338387

endo-1,4-beta-xylanase activity (molecular function, GO:0031176)
- rsgI6 (Anti-sigma-I factor RsgI6): enables, EXP PMID:20820855
- xynZ (Endo-1,4-beta-xylanase Z): enables, IDA PMID:3139632

galacturonan binding (molecular function, GO:0048028)
- Cthe_2159: enables, IDA PMID:25286843

glucan endo-1,3-beta-D-glucosidase activity (molecular function, GO:0042973)
- Lam81A: enables, IDA PMID:29870811

glycine-tRNA ligase activity (molecular function, GO:0004820)
- glyQS (Glycine--tRNA ligase): enables, ISS

identical protein binding (molecular function, GO:0042802)
- celI (Endoglucanase 1): enables, IPI with UniProtKB:Q02934 PMID:19302786
- Cthe_2767 (Small RNA 2'-O-methyltransferase): enables, IPI with UniProtKB:A3DJ37 PMID:22847431

inorganic triphosphate phosphatase activity (molecular function, GO:0050355)
- Cthe_2577: enables, IDA PMID:17303560

magnesium ion binding (molecular function, GO:0000287)
- Lam81A: enables, IDA PMID:29870811

nickel cation binding (molecular function, GO:0016151)
- Lam81A: enables, IDA PMID:29870811

pectin lyase activity (molecular function, GO:0047490)
- Cthe_2159: NOT enables, IDA PMID:25286843

protein binding (molecular function, GO:0005515)
- Cthe_1307 (SLH domain-containing protein): enables, IPI with UniProtKB:Q06851 PMID:16384918
- cipA (Cellulosomal-scaffolding protein A): enables, IPI with UniProtKB:P51584 PMID:14623971; enables, IPI with UniProtKB:A3DF10 PMID:16384918; enables, IPI with UniProtKB:P51584 PMID:17360613
- Cthe_0535 (Uncharacterized protein): enables, IPI with UniProtKB:A3DCU1 PMID:26201595
- Cthe_2767: enables, IPI with UniProtKB:A3DJ38 PMID:22847431
- Cthe_0534 (ABC-type bacteriocin transporter): enables, IPI with UniProtKB:A3DCU2 PMID:26201595
- Cthe_2768 (Metallophosphoesterase): enables, IPI with UniProtKB:A3DJ37 PMID:22847431

protein dimerization activity (molecular function, GO:0046983)
- glyQS: enables, ISS

sigma factor activity (molecular function, GO:0016987)
- sigI1 (RNA polymerase sigma factor SigI1): enables, IDA PMID:20937888

xylan binding (molecular function, GO:2001062)
- Cthe_2159: enables, IDA PMID:25286843

xylan endo-1,3-beta-xylosidase activity (molecular function, GO:0033905)
- xynZ: enables, IDA PMID:3139632
